# Diseases associated with O-glycosylation of proteins

Organism: Homo sapiens
Source: miEAA, miRPathDB Reactome mature

microRNAs (1):
- hsa-miR-145-5p
